MST1
Homo sapiens, miEAA, NPInter mature

microRNAs (12):
- hsa-miR-129-5p
- hsa-miR-29b-2-5p
- hsa-miR-328-3p
- hsa-miR-199a-3p
- hsa-miR-29a-3p
- hsa-miR-449a
- hsa-miR-3064-3p
- hsa-miR-199b-3p
- hsa-miR-449b-3p
- hsa-miR-129-2-3p
- hsa-miR-29c-3p
- hsa-miR-3129-5p
